Drug Eruptions
Mus musculus, Rat Genome Database disease ontology annotations

Adverse cutaneous reactions caused by ingestion, parenteral use, or local application of a drug. These may assume various morphologic patterns and produce various types of lesions.

Identifier: DOID:9005236
Synonyms: Dermatitis, Adverse Drug Reaction; Dermatitis Medicamentosa; Drug Eruption; Maculopapular Drug Eruption; Maculopapular Drug Eruptions; Maculopapular Exanthem
Parent terms: is a drug allergy; is a dermatitis
Child terms with annotated genes: Stevens-Johnson syndrome (47); erythema nodosum (10); Hand-Foot Syndrome (1); Serum Sickness (1); Drug Hypersensitivity Syndrome (13)
Evidence codes: IEP expression pattern; ISO sequence orthology

Genes annotated directly (26):
- Alox5 (arachidonate 5-lipoxygenase): ISO from CTD PMID:16502481
- Apoa1 (apolipoprotein A-I): ISO from CTD PMID:21055120
- Apoc2 (apolipoprotein C2): ISO from CTD PMID:21055120
- Apoc3 (apolipoprotein C-III): ISO from CTD PMID:21055120
- Bdnf (brain derived neurotrophic factor): IEP PMID:19904815
- C4b (complement C4B): ISO from CTD PMID:21055120
- Cyp1a1 (cytochrome P450, family 1, subfamily a, polypeptide 1): ISO from CTD PMID:19351467
- Cyp2c38 (cytochrome P450, family 2, subfamily c, polypeptide 38): susceptibility, ISO PMID:23551241 | treatment, ISO PMID:20941486
- Cyp2c66 (cytochrome P450, family 2, subfamily c, polypeptide 66): susceptibility, ISO PMID:23551241
- Cyp2e1 (cytochrome P450, family 2, subfamily e, polypeptide 1): ISO from CTD PMID:19351467
- Fcer1a (Fc receptor, IgE, high affinity I, alpha polypeptide): ISO from CTD PMID:16502481
- H2-Aa (histocompatibility 2, class II antigen A, alpha): susceptibility, ISO PMID:16836882
- H2-Ab1 (histocompatibility 2, class II antigen A, beta 1): ISO from CTD PMID:16502481
- H2-M2 (histocompatibility 2, M region locus 2): ISO from CTD PMID:19712599
- Ifng (interferon gamma): ISO from CTD PMID:31150805
- Il17a (interleukin 17A): ISO from CTD PMID:31150805
- Il18 (interleukin 18): ISO from CTD PMID:18204966
- Il2 (interleukin 2): ISO from CTD PMID:31150805
- Il4 (interleukin 4): ISO from CTD PMID:19351467
- Kng1 (kininogen 1): ISO from CTD PMID:1371395
- Mpo (myeloperoxidase): ISO from CTD PMID:18204966
- Mthfr (methylenetetrahydrofolate reductase): ISO from CTD PMID:14723717
- Rela (Rela proto-oncogene, NFKB subunit): ISO from CTD PMID:31150805
- Tac1 (tachykinin 1): ISO from CTD PMID:1371395
- Tnf (tumor necrosis factor): ISO from CTD PMID:31150805
- Ttr (transthyretin): ISO from CTD PMID:21055120

Further genes annotated to more specific terms (54):
- Alb (albumin)
- Apcs (amyloid P component, serum)
- C1qa (complement component 1, q subcomponent, alpha polypeptide)
- C1qb (complement component 1, q subcomponent, beta polypeptide)
- C1qc (complement component 1, q subcomponent, C chain)
- C3 (complement component 3)
- Cav1 (caveolin 1, caveolae protein)
- Celf2 (CUGBP, Elav-like family member 2)
- Cfb (complement factor B)
- Cfhr1 (complement factor H-related 1)
- Cfp (complement factor properdin)
- Clu (clusterin)
- Cops5 (COP9 signalosome subunit 5)
- Crp (C-reactive protein, pentraxin-related)
- Csf3 (colony stimulating factor 3 (granulocyte))
- Ctnnb1 (catenin beta 1)
- Cul1 (cullin 1)
- Cul4a (cullin 4A)
- Derl1 (Der1-like domain family, member 1)
- Elmo1 (engulfment and cell motility 1)
- Ep300 (E1A binding protein p300)
- Fbxo6 (F-box protein 6)
- Gstm1 (glutathione S-transferase, mu 1)
- H2-Q1 (histocompatibility 2, Q region locus 1)
- H2-Q4 (histocompatibility 2, Q region locus 4)
- Hspa1l (heat shock protein 1-like)
- Ifna2 (interferon alpha 2)
- Il1b (interleukin 1 beta)
- Il1rn (interleukin 1 receptor antagonist)
- Kdr (kinase insert domain protein receptor)
- Lbp (lipopolysaccharide binding protein)
- Lrg1 (leucine-rich alpha-2-glycoprotein 1)
- Lta (lymphotoxin A)
- Mif (macrophage migration inhibitory factor (glycosylation-inhibiting factor))
- Mir18 (microRNA 18)
- Nedd4 (neural precursor cell expressed, developmentally down-regulated 4)
- Nfkbiz (nuclear factor of kappa light polypeptide gene enhancer in B cells inhibitor, zeta)
- Nos2 (nitric oxide synthase 2, inducible)
- Nucb1 (nucleobindin 1)
- Orm1 (orosomucoid 1)
- Orm2 (orosomucoid 2)
- Parp1 (poly (ADP-ribose) polymerase family, member 1)
- Pml (promyelocytic leukemia)
- Pros1 (protein S (alpha))
- Psmb8 (proteasome (prosome, macropain) subunit, beta type 8 (large multifunctional peptidase 7))
- Psmc5 (protease (prosome, macropain) 26S subunit, ATPase 5)
- Ptger3 (prostaglandin E receptor 3 (subtype EP3))
- Ptgis (prostaglandin I2 (prostacyclin) synthase)
- Rb1 (RB transcriptional corepressor 1)
- Rbx1 (ring-box 1)
- Tnfrsf13b (tumor necrosis factor receptor superfamily, member 13b)
- Vcp (valosin containing protein)
- Vdr (vitamin D (1,25-dihydroxyvitamin D3) receptor)
- Vwf (Von Willebrand factor)
